GO term: UDP-alpha-D-glucose metabolic process
Species: Candida tropicalis MYA-3404
Database: Gene Ontology annotations
Description: The chemical reactions and pathways involving UDP-alpha-D-glucose, a substance composed of alpha-D-glucose in glycosidic linkage with uridine diphosphate.
Identifier: GO:0006011
Synonyms: UDP-glucose metabolism
Parent terms: is a nucleotide-sugar metabolic process
Aspect: biological process
Evidence codes: IEA electronic annotation

Genes annotated directly (1):
- UGP1 (UTP glucose-1-phosphate uridylyltransferase): acts upstream of or within, IEA
